sphingosine N-acyltransferase activity
Candida albicans SC5314, Gene Ontology annotations

Catalysis of the reaction: acyl-CoA + sphingosine = CoA + N-acylsphingosine.

Identifier: GO:0050291
Synonyms: ceramide synthase activity; dihydroceramide synthase activity
Parent terms: is a acyltransferase activity, transferring groups other than amino-acyl groups
Aspect: molecular function
Evidence codes: IBA biological aspect of ancestor; IEA electronic annotation; IMP mutant phenotype

Genes annotated directly (2):
- LAC1 (Lac1p): enables, IMP PMID:22211636; IEA; IBA
- LAG1 (sphingosine N-acyltransferase): enables, IMP PMID:22211636; IBA
